Organism: Candida albicans SC5314
Source: Gene Ontology annotations
Aspect: biological process
Evidence codes: IBA biological aspect of ancestor; IEA electronic annotation

Genes annotated directly (2):
- SET5: involved in, IBA
- ASH2 (Ash2p): acts upstream of or within, IEA

Further genes annotated to more specific terms (45):
- BDF1 (chromatin-binding protein)
- CAALFM_C101590CA (DNA-directed RNA polymerase II subunit RPB2)
- CAALFM_C105750CA (uncharacterized protein)
- CAALFM_C107340WA (chromatin-remodeling ATPase)
- CAALFM_C208630CA (uncharacterized protein)
- CAALFM_C301310WA (putative ATPase)
- CAALFM_C302760CA (uncharacterized protein)
- CAALFM_C502780WA (uncharacterized protein)
- CAALFM_C602310WA (deubiquitination module subunit)
- CAALFM_C602430WA (uncharacterized protein)
- CAALFM_C700070CA (uncharacterized protein)
- CDC68 (chromatin-remodeling protein)
- CGA1
- CSE4 (centromeric DNA-binding histone H3-like protein)
- CSM1
- DOT1 (histone methyltransferase)
- DPB4 (DNA polymerase epsilon noncatalytic subunit)
- FUN30
- HDA1 (histone deacetylase)
- HHT1 (Hht1p)
- HHT2 (histone)
- HHT21 (Hht21p)
- HOS1 (histone deacetylase)
- HSP90 (Hsp90 family chaperone)
- HST1 (histone deacetylase)
- HST2 (histone deacetylase)
- HST3 (NAD-dependent histone deacetylase)
- HTA1 (Hta1p)
- HTA2 (histone H2A)
- HTA3 (histone H2AZ)
- ISW2 (DNA translocase)
- POB3 (FACT complex subunit)
- POL2 (DNA polymerase epsilon catalytic subunit)
- RPD3 (Rpd3p)
- RPD31 (histone deacetylase)
- RRP6 (exosome nuclease subunit)
- RRP8 (25S rRNA (adenine645-N1)-methyltransferase)
- RTT109 (H3 histone acetyltransferase)
- SAS3 (Sas3p)
- SFH1
- SIN3 (transcriptional regulator)
- SIR2 (Sir2p)
- SNF2 (SWI/SNF catalytic subunit)
- STH1
- YDJ1 (type I HSP40 co-chaperone)

GO term: negative regulation of gene expression, epigenetic
An epigenetic process that silences gene expression at specific genomic regions through chromatin remodeling either by modifying higher order chromatin fiber structure, nucleosomal histones, or the cytosine DNA methylation.
Identifier: GO:0045814
Synonyms: down regulation of gene expression, epigenetic; down-regulation of gene expression, epigenetic; downregulation of gene expression, epigenetic
Parent terms: is a negative regulation of gene expression; is a epigenetic regulation of gene expression
Child terms with annotated genes: heterochromatin formation (45)
